GO term: positive regulation of gut granule assembly
Species: Caenorhabditis elegans
Database: Gene Ontology annotations
Description: Any process that activates or increases the frequency, rate or extent of gut granule assembly.
Identifier: GO:1904757
Synonyms: positive regulation of gut granule biogenesis; positive regulation of gut granule formation; up regulation of gut granule assembly; up regulation of gut granule biogenesis; up regulation of gut granule formation; up-regulation of gut granule assembly
Parent terms: is a positive regulation of organelle assembly; is a regulation of gut granule assembly
Regulates: positively regulates gut granule assembly
Aspect: biological process
Evidence codes: NAS non-traceable author statement

Genes annotated directly (7):
- blos-1 (Biogenesis of lysosome-related organelles complex 1 subunit 1): involved in, NAS PMID:22916203
- blos-2 (Biogenesis of lysosome-related organelles complex 1 subunit 2): involved in, NAS PMID:22916203
- blos-4 (Biogenesis of lysosome-related organelles complex 1 subunit 4): involved in, NAS PMID:22916203
- dsbn-1 (Dysbindin protein homolog): involved in, NAS PMID:22916203
- glo-2 (Biogenesis of lysosome-related organelles complex 1 subunit 6;Biogenesis of lysosome-related organelles complex 1 subunit 7): involved in, NAS PMID:22916203
- mutd-1 (Biogenesis of lysosome-related organelles complex 1 subunit 5): involved in, NAS PMID:22916203
- snpn-1 (SNAPIN protein homolog): involved in, NAS PMID:22916203

Complexes and other annotated entities (1):
- Bloc-1 complex: involved in, NAS PMID:22916203
